intermediate stratum of JcPV
Mus musculus (genes given as human orthologs), Harmonizome dataset Allen Brain Atlas Adult Mouse Brain Tissue Gene Expression Profiles

Set type: tissue
Association: gene-tissue associations by differential expression of gene across tissues
Measurement: gene expression by in situ hybridization

High expression (250):
BTBD16, ZNF726, DDX4, OR2B11, SP1, TBC1D22A, TTN, PPIE, FFAR3, TRPM1, DDX31, INSC, SLCO4C1, IRF6, SV2A, B3GAT3, KNTC1, TTPA, PSD4, IL10, NUDT13, GPR20, SNAPC2, GSTCD, ABCC8,
ADAM17, UGDH, SPINK1, PYGM, GNRHR, LRRCC1, OR52B4, PI15, TRNT1, SUPV3L1, KRTAP13-2, DSG4, ABCG8, CLDND2, CLMB, TUBD1, PCGF5, BCL10, SERTAD3, PTPN11, VAMP4, KIZ, CAPRIN2, ANG, BATF3,
RNASEH2B, ST3GAL6, ATP2C1, GPT2, CAVIN4, GTSF1, AJUBA, SLFNL1, TINF2, TLX1, RIBC1, H2AJ, LIMK1, GLS2, PRC1, AGXT2, GRIN2D, CTPS1, GCFC2, TDP2, FBXO9, C2CD4C, MIA2, MS4A3, PPARA,
SARS2, GPR160, H2BC7, F2RL2, NEUROG1, POPDC2, PLEKHA8, OR2AG1, TMPRSS3, ZNF560, MBNL1, AIRIM, MRGBP, OTOP3, TAS2R10, KANSL1L, BBOF1, MINPP1, EPHA8, CUL9, ANO4, HILPDA, LRR1, HTR2C, INIP,
MDH1, DUOX1, IL33, TMEM263, PLD5, RGS6, UPF3B, CDH7, RBM39, OR1I1, FAM91A1, ADAM7, SNAPC5, CXCL6, CLCF1, RWDD4, HAS1, ZNF606, BTN2A2, STAG3, MICOS10, METTL15, PAQR5, RCAN2, PIGL,
TRIM59, RAD54L2, FBXL17, RFX6, ZNF175, CHORDC1, AGGF1, CFAP20DC, SERPINB9, PIK3R6, TNC, PITX2, RAB33B, SEMA3F, ACTRT3, OTX1, SLC46A3, PATE2, NELL1, TNFSF13, NRIP2, TMEM45B, OLFM4, POC1B, DHX36,
ALDH5A1, NPAS1, CDH24, DDX11, IGBP1, SHROOM4, DNAJA2, LLGL1, MARCHF11, TEKTL1, DNAAF19, SCN3A, SEMA4D, LOC100505767, RNF111, NAGLU, HSF2BP, CIB1, CCBE1, GALNT6, HCRTR2, TCERG1, ZSWIM5, NTAQ1, UPK1A,
BRI3BP, NBAS, MAP3K14, USP42, ATR, PBK, TRMU, MS4A8, MASTL, NFKBIB, IKZF4, TRIM8, TBC1D14, ZDHHC17, MRM3, ZNF205, KIRREL1, RGL2, LBR, EFCAB7, DCP2, BCL7A, UNC5B, TIMM23, FOXH1,
HES3, ADRA2B, NCAPG2, FGF23, GMNC, MPL, HSD17B6, FAM81B, SPINDOC, FEZ2, FXYD3, POFUT1, IL17RC, AMTN, LOXL3, NKRF, COL16A1, CSF2RA, NR1D2, PPP1CB, MED1, ERGIC2, LTBP3, POLE, FCRL1,
CUBN, SLC12A5, UGT2A2, MTMR2, ACTL7A, INVS, CDC5L, AXDND1, GLP1R, ERP27, PIGY, AHR, COX7A2L, GALNT4, ZNF566, LTA4H, SNX13, SLC45A4, TMEM87A, EPHB1, RMDN2, OR4K5, DLL4, SMARCD2, FANCL

Low expression (207):
ROR1, IL16, MYH3, SNTA1, CNTF, ZNF446, CEBPE, LCLAT1, CRIPTO, PCDH8, ADH1C, SDCBP2, MOB1B, FRG1, MYO1E, PEX11G, EGFL6, DPYD, CTDSPL, CEP152, HTR3A, ZSWIM3, IL17F, AQR, CLDN10,
ATAD2, PRLHR, CYP2C8, TMEM69, PRSS22, TTR, LARP1, DMP1, ZDHHC18, OAS1, MFAP5, ACER1, FDXACB1, STK4, MTHFD1L, SLC15A3, TNIP3, DPPA2, B3GNT7, C1orf74, SLC16A7, FKBP11, QPCT, MAGT1, KRT31,
WFDC9, MYOZ1, HEATR6, EPB41L5, RNF7, RSPO2, TOR1A, TRMT9B, ESR2, POLI, FABP6, NEK5, KIF12, MGMT, L3HYPDH, STX2, SUSD3, CDH26, ORC5, BLOC1S3, LVRN, SLC4A11, GPR174, TSPAN31, ZNF474,
PIBF1, OR5I1, IGFBP1, CCN4, ACTN4, SLC44A3, EIF4ENIF1, FOXO1, PCDHAC1, ZNF354A, FOXR1, PCDHGA3, YIPF7, PADI1, C8orf74, ZFAND5, FMO5, TBL1X, GMDS, SCAMP4, CPXCR1, OR5J2, CD86, MIOX, BTG3,
HGFAC, ACCS, GSAP, RBP4, ABHD2, PROC, GPRC6A, IRX4, CFAP418, NUAK1, PLAC1, S100A9, SSC4D, CLHC1, ZDHHC19, CISD3, F2, FGF6, POP1, OTUB2, ZBP1, SLC68A1, NSMCE1, HBP1, AK9,
BPIFB2, TM7SF2, OAS3, AHSG, FXYD1, CST9L, DNASE2, LRRC63, TMEM237, SLC35D1, NEK7, MATCAP1, BCORL1, PTPDC1, IL13RA1, CNTD1, ZDHHC13, TRIM27, PCDHGB1, LRRC72, TDRD3, GUCY2C, SPAG16, PCK2, RAB23,
TLR8, FBXO48, RNF139, ZBTB44, KRT84, LRRK2, MPIG6B, C19orf25, CCDC80, ZBTB22, CHLSN, MOV10L1, TBCK, NR4A3, INSRR, PPFIA2, MYBPC2, TIMD4, SGO1, REM2, C1orf56, HOXC5, USB1, DNAH2, KBTBD12,
PLA2G10, ARL15, LAT2, ZNF672, FEZF1, TMEM267, NUFIP2, AMER3, STRA6, CASQ1, PNRC2, MCRS1, ANKK1, UGT2B17, CREB3L2, JMJD8, MTARC2, NIPSNAP3A, RNF20, MOGAT1, PRELP, POLR3G, CCDC154, DKK1, SMAD6,
OAS2, H2AZ2, SLC45A2, STAT4, ASB11, NDP, CPSF4L
